Organism: Rattus norvegicus
Source: miEAA, GO Annotations indirect mature

microRNAs (2):
rno-miR-206-3p, rno-miR-433-3p

microRNA set: cellular response to carbon monoxide (GO:0071245)
